Disease: hereditary spastic paraplegia 30B
Species: Homo sapiens
Database: Alliance of Genome Resources disease annotations
Description: A hereditary spastic paraplegia 30 that has material basis in homozygous mutation in the KIF1A gene on chromosome 2q37.
Identifier: DOID:0070646
Synonyms: autosomal recessive spastic paraplegia 30; autosomal recessive spastic paraplegia 30B; SPG30B
Parent terms: is a autosomal recessive disease; is a hereditary spastic paraplegia 30
Evidence codes: IAGP association of genotype and phenotype

Associated genes (1):
- KIF1A (kinesin family member 1A): implicated, IAGP
